Gene set: VMA2
Organism: Saccharomyces cerevisiae
Source: YeastEnrichr library PPI Hubs BioGRID 2018
Set type: interaction partners of the named gene

Genes (87):
ACT1, AIM4, ARB1, BCY1, BFR1, BNI1, BRE5, CDC28, CMR1, CPR5, CSE4, CYS4, DHH1, DSN1, ECM29, ERG4, ERV14, ERV29, GAA1, GIS2, GNP1, GTR1, HAM1, HFI1, HOG1,
HSP26, IES4, INP52, IRC20, LAP3, LAS17, LEC1, LSM1, LYP1, MMM1, NAB2, NOP6, NTH2, NYV1, ORM2, PEX29, PRP46, PSG1, PUF3, RAV1, RAV2, RLP7, RPN10, RPN11, RPT5,
RRG8, RTT103, RVB1, RVB2, SAM50, SBP1, SGF29, SKP1, SSA1, SSB2, STE12, STV1, SUP35, TIF4631, TMA108, TMA46, TOM1, UBC, UBP3, ULP2, URN1, VAM6, VID24, VID30, VMA1,
VMA10, VMA11, VMA13, VMA2, VMA4, VMA5, VMA6, VMA7, VMA8, VPH1, YMD8, YOR1
